# GO0030336 negative regulation of cell migration

Organism: Homo sapiens
Source: miEAA, miRWalk GO mature

microRNAs (143):
hsa-miR-200c-3p, hsa-miR-18a-5p, hsa-miR-153-3p, hsa-miR-708-5p, hsa-miR-34a-5p, hsa-miR-1-3p, hsa-miR-935, hsa-miR-149-5p, hsa-miR-877-5p, hsa-miR-133b, hsa-miR-22-3p, hsa-miR-141-3p, hsa-miR-19a-3p, hsa-miR-559, hsa-miR-138-5p, hsa-miR-148a-3p, hsa-miR-630, hsa-miR-181c-5p, hsa-miR-92a-1-5p, hsa-miR-106b-5p, hsa-miR-215-5p, hsa-miR-129-5p, hsa-let-7b-5p, hsa-miR-218-5p, hsa-miR-92a-3p,
hsa-miR-335-5p, hsa-miR-222-3p, hsa-miR-130b-3p, hsa-miR-320a-3p, hsa-miR-449a, hsa-miR-133a-3p, hsa-miR-361-5p, hsa-miR-15a-5p, hsa-miR-324-3p, hsa-miR-214-3p, hsa-miR-331-3p, hsa-let-7d-5p, hsa-miR-494-3p, hsa-miR-320b, hsa-miR-181b-5p, hsa-miR-375-3p, hsa-miR-296-5p, hsa-miR-183-5p, hsa-miR-100-5p, hsa-miR-33a-5p, hsa-miR-370-3p, hsa-miR-30a-5p, hsa-miR-181a-5p, hsa-miR-34b-5p, hsa-miR-324-5p,
hsa-let-7a-5p, hsa-miR-519d-3p, hsa-miR-144-3p, hsa-miR-140-5p, hsa-mir-106b, hsa-miR-145-5p, hsa-miR-30c-5p, hsa-miR-455-3p, hsa-miR-107, hsa-miR-155-5p, hsa-miR-23a-3p, hsa-miR-126-3p, hsa-miR-328-3p, hsa-miR-877-3p, hsa-miR-24-3p, hsa-miR-1229-3p, hsa-miR-24-2-5p, hsa-miR-20a-5p, hsa-miR-217-5p, hsa-miR-23b-3p, hsa-miR-142-3p, hsa-miR-124-3p, hsa-miR-516a-3p, hsa-miR-182-5p, hsa-miR-130a-3p,
hsa-miR-18a-3p, hsa-miR-19b-3p, hsa-miR-378a-5p, hsa-miR-365a-3p, hsa-miR-516a-5p, hsa-miR-204-5p, hsa-miR-148b-3p, hsa-miR-96-5p, hsa-miR-484, hsa-miR-16-5p, hsa-miR-181d-5p, hsa-miR-29b-3p, hsa-miR-1296-5p, hsa-miR-93-5p, hsa-miR-330-3p, hsa-miR-10b-5p, hsa-miR-423-3p, hsa-miR-29c-3p, hsa-miR-122-5p, hsa-miR-20a-3p, hsa-miR-519a-3p, hsa-miR-34b-3p, hsa-miR-125b-5p, hsa-miR-143-3p, hsa-miR-423-5p,
hsa-miR-26a-5p, hsa-miR-31-5p, hsa-miR-7-5p, hsa-miR-197-3p, hsa-miR-661, hsa-miR-99a-5p, hsa-miR-193b-3p, hsa-miR-519c-3p, hsa-let-7e-5p, hsa-let-7f-5p, hsa-miR-146b-3p, hsa-miR-10a-3p, hsa-mir-106a, hsa-miR-196a-5p, hsa-miR-146a-5p, hsa-miR-34c-5p, hsa-miR-26b-5p, hsa-miR-216a-5p, hsa-miR-200b-3p, hsa-miR-454-3p, hsa-miR-136-5p, hsa-miR-186-5p, hsa-miR-21-5p, hsa-miR-10a-5p, hsa-miR-744-5p,
hsa-miR-196b-5p, hsa-miR-98-5p, hsa-miR-301a-3p, hsa-miR-9-5p, hsa-miR-504-5p, hsa-miR-17-5p, hsa-miR-29a-3p, hsa-miR-192-5p, hsa-miR-429, hsa-miR-221-3p, hsa-miR-615-3p, hsa-miR-130b-5p, hsa-miR-195-5p, hsa-miR-25-3p, hsa-miR-451a, hsa-miR-15b-5p, hsa-miR-103a-3p, hsa-miR-590-3p
